Compound: diphenidol
Species: Homo sapiens
Database: DrugCentral

Targets (13):
- DRD2 (dopamine receptor D2): pKi 5.96; gpcr
- CHRM5 (cholinergic receptor muscarinic 5): pKi 6.068; gpcr
- SCN2A (sodium voltage-gated channel alpha subunit 2): pIC50 5.47; ion channel
- CHRM4 (cholinergic receptor muscarinic 4): pKi 7.42; gpcr
- SIGMAR1 (sigma receptor chaperone 1): pKi 6.967; membrane receptor
- CHRM3 (cholinergic receptor muscarinic 3): pKi 7.284; gpcr
- CHRM2 (cholinergic receptor muscarinic 2): pKi 6.562; gpcr
- HTR2A (5-hydroxytryptamine receptor 2A): pKi 6.131; gpcr
- DRD3 (dopamine receptor D3): pKi 6.105; gpcr
- CYP2D6 (cytochrome P450 family 2 subfamily D member 6 (gene/pseudogene)): pIC50 6.486; enzyme
- SCN3A (sodium voltage-gated channel alpha subunit 3): pIC50 5.47; ion channel
- CHRM1 (cholinergic receptor muscarinic 1): antagonist; mechanism of action; pKi 7.108; gpcr
- SCN1A (sodium voltage-gated channel alpha subunit 1): pIC50 5.47; ion channel
